Organism: Homo sapiens
Source: Harmonizome dataset Pathway Commons Protein-Protein Interactions
Set type: interacting protein
Association: protein-protein associations from low-throughput or high-throughput protein-protein interaction data
Measurement: association by data aggregation

Genes (4):
- YWHAB (tyrosine 3-monooxygenase/tryptophan 5-monooxygenase activation protein beta)
- YWHAG (tyrosine 3-monooxygenase/tryptophan 5-monooxygenase activation protein gamma)
- YWHAQ (tyrosine 3-monooxygenase/tryptophan 5-monooxygenase activation protein theta)
- YWHAZ (tyrosine 3-monooxygenase/tryptophan 5-monooxygenase activation protein zeta)

Gene list: UCP2
uncoupling protein 2 (mitochondrial, proton carrier). Mitochondrial uncoupling proteins (UCP) are members of the larger family of mitochondrial anion carrier proteins (MACP). UCPs separate oxidative phosphorylation from ATP synthesis with energy dissipated as heat, also referred to as the mitochondrial proton leak. UCPs facilitate the transfer of anions from the inner to the outer mitochondrial membrane and the return transfer of protons from the outer to the inner mitochondrial membrane. They also reduce the mitochondrial membrane potential in mammalian cells. Tissue specificity occurs for the different UCPs and the exact methods of how UCPs transfer H+/OH- are not known. UCPs contain the three homologous protein domains of MACPs. This gene is expressed in many tissues, with the greatest expression in skeletal muscle. It is thought to play a role in nonshivering thermogenesis, obesity and diabetes. Chromosomal order is 5'-UCP3-UCP2-3'. [provided by RefSeq, Jul 2008] (NCBI Entrez Gene Database, 7351)
Link: http://www.ncbi.nlm.nih.gov/gene/7351
